Disease: Hot Flashes
Species: Rattus norvegicus
Database: Rat Genome Database disease ontology annotations
Description: A sudden, temporary sensation of heat predominantly experienced by some women during MENOPAUSE. (Random House Unabridged Dictionary, 2d ed)
Identifier: DOID:9001968
Parent terms: is a Signs and Symptoms
Evidence codes: IDA direct assay; ISO sequence orthology

Genes annotated directly (2):
- Esr2 (estrogen receptor 2): treatment, IDA PMID:24823389
- Hif1a (hypoxia inducible factor 1 subunit alpha): susceptibility, ISO PMID:18785001
